Organism: Mus musculus
Source: Mouse Genome Informatics, Mammalian Phenotype annotations of single-gene genotypes

Genes whose perturbation gives this phenotype (1):
- Ednra (endothelin receptor type A): Ednra<m1Mhda>/Ednra<m1Mhda> PMID:27671791

Phenotype: abnormal outer ear helix morphology
any structural anomaly of the outer rim of the ear that extends from the insertion of the ear on the scalp (root) to the termination of the cartilage at the earlobe
Identifier: MP:0030092
Synonyms: abnormal outer ear helices; abnormal outer ear helix
Parent terms: is a abnormal outer ear morphology
